axon
Homo sapiens, Harmonizome dataset COMPARTMENTS Text-mining Protein Localization Evidence Scores

The long process of a neuron that conducts nerve impulses, usually away from the cell body to the terminals and varicosities, which are sites of storage and release of neurotransmitter. (Gene Ontology, GO_0030424)

Set type: cellular component
Association: protein-cellular component associations from automated text-mining of biomedical literature
Measurement: association by text-mining

Genes (1013):
TAC1, CALCA, NEFH, SYP, TH, NEFM, NPS, NGF, ENO2, PVALB, CALB1, CHAT, MARCHF7, TRPV1, NPY, ACHE, MBP, GAD2, BDNF, CALB2, SST, GFAP, MAP2, MAG, SLC17A6,
NTN1, NEFL, KNG1, GAP43, VIP, NES, SLC17A7, ANK3, SEMA3A, TACR1, GDNF, CNTNAP1, NFASC, MAPT, INA, CNR1, NTF3, DBH, SCN8A, NGFR, CCK, GAL, TRPA1, CDK5, B3GAT1,
GRM1, PDYN, NCAM1, MAP1B, GAN, CNTN2, KCNA2, RBFOX3, SYN1, CRH, BCHE, SLC18A3, OPRM1, KCNA1, NRCAM, NTS, CHGA, RTN4R, PMP22, MPZ, CNTF, GAD1, ROBO2, P2RX3, NMNAT1,
PNMT, GNRH1, SCN10A, POMC, RTN4, MAP4, L1CAM, SLC6A1, NTF4, DPYSL2, NRP1, TACR2, SLC32A1, DES, FOS, SPTBN4, ROBO3, HTR1A, FGF2, BCS1L, OMG, DNM2, MOG, TRPC7, GRIA1,
SRRM1, TRH, CBLN1, DCC, THY1, NRG1, GABBR1, EPHB3, SEMA3F, SLC1A6, GPHN, SOD2, CHRNA4, HTR3A, SLC6A4, EIF4G2, SLC17A8, GRIK1, SCN3A, TRPM8, DNAH8, PRX, TPH1, TUBA1A, CALM2,
CALM3, CALM1, GRP, GRIA4, EPHA4, EFNA5, GRID2, ROBO1, PNPLA6, CDH2, ISL1, UBE4B, MME, POU4F1, INS, DSCAM, KCNQ2, APP, AVP, TNC, ANK1, RELN, NEO1, SLC1A2, CADM3,
PLXNA3, MGAM, NDUFB11, RARS1, RYK, FN1, GRM2, BSN, PLXNA4, CD34, HCN1, PLXNA1, DCX, SDF4, HRH3, EDA, GLUD2, SHH, GJD2, PLXNB1, TECTA, HCRT, JUN, IGF1, KCNA6,
NCAN, UNC5B, NRP2, NMNAT2, S100B, ALPP, ASCL1, AIF1, DDC, RICTOR, PNOC, UNC5C, SEMA3D, ALPG, ALPL, GRIN2A, PHF1, RCVRN, TNR, NOTCH1, ALLC, SEMA3E, GALC, BAG2, GRM5,
HRH1, EPHA5, MRGPRD, GJB1, COMT, KCNQ3, EPHB2, SLC1A3, PAX6, SEMA4D, TACR3, NRTN, KRT20, CNP, AKT1, MTMR2, CARTPT, ST8SIA2, CA4, EPHB1, GRIN2B, ATF3, SYT1, ANK2, FYN,
ACTB, OLIG2, KIRREL2, ALB, SLC18A2, TAP1, GRM7, KCNC1, FUT4, POU4F2, EFNA2, GSK3B, ACTG1, RGMA, GLDN, KCNA4, UNC5A, CDC42, BAG1, ADORA1, SPAST, RAC1, NTN3, MNX1, SCG2,
GRM4, RAC3, HCN4, DPYSL3, GDF5, FBXO17, PTN, NF2, SMN2, NEUROD1, GLS2, GLS, DCTN1, STMN2, SEMA3C, OPN4, SCN2A, CNTN6, TRPV2, SLC6A2, ABAT, EPHA3, EHMT1, CDK20, CST7,
HCN2, SARS1, REN, ACP3, P2RX2, NLGN1, CD68, PRNP, NRN1, ACE, CAMK2G, RAPH1, GRID2IP, SLC17A5, CASP3, SCN9A, CD99, AGAP2, EMX2, PARD6A, KIF5A, GLB1, PTPRS, GAL3ST1, PLXND1,
FGF1, ATOH7, LHX3, SMN1, EMG1, EFNB3, LEP, HSPB1, STK11, NAV2, NKX6-2, CRYAB, SEMA3B, CNTN4, CRHR1, GUCY2C, GLUL, PENK, DSE, KCNAB2, ADCY2, ELAVL3, PTPRZ1, EFNB1, NPR1,
SOX10, ZIC2, COX5A, MB, DRD2, CD44, SYT2, PTPA, EPHA7, GRIA2, KIF1A, CSN1S1, OTX1, CAST, NT5E, KARS1, TNF, WNT5A, CADM4, TUB, PROS1, VAPA, SEMA7A, ARTN, RET,
ADCYAP1, NEUROG2, STX1A, RHO, IGHMBP2, NLGN2, U2SURP, MYO5A, DSCAML1, MAPK8, NF1, NAV1, SAG, GCG, P2RX1, CREB1, LGALS4, FGF14, MAOA, SNAP23, MTOR, TSPO, VAMP1, SNCG, MSTO1,
BCAN, ASIC2, GRIA3, PPFIA3, P2RX7, TBR1, PPY, OPRL1, CADM1, MECOM, NEU2, IGLL5, PLP1, EGR2, PRL, KLF10, ESR1, NEUROG1, CACNA1A, EZR, CA2, CSPG5, SEMA6D, RAMP1, GYPE,
CASK, RAB3A, CSAD, DECR1, ADA, EFNB2, TP53, OXT, RTN4RL1, PTEN, CAPNS1, KIF13B, GAST, F8, CAPN2, SRC, AQP4, TMTC1, AANAT, FAT1, PPFIA1, OLIG3, ANOS1, FEZF2, PSEN1,
PHGDH, SARM1, UNC13A, KCNQ5, SNPH, EPB41L2, BMP7, KCNC2, LHX4, FGFR1, FAAH, FGF8, MAOB, PORCN, PLCB4, CACNA1B, PYY, PSENEN, GMFB, RRAS, IL1B, PLA2G1B, SEMA5A, DBX1, HBA2,
SEMA6A, NKX2-2, HTR1D, VAMP2, ERBB3, HTR1B, RTN4RL2, PTPRF, PROX1, FZD3, MUSK, HDC, KIF5B, CA13, DPYSL5, SYNPR, FGFR2, PCP4, IL6, HBA1, STXBP1, PTPRC, DNAJC5, LHX2, KRT7,
SPG7, AACS, CST11, ELL, TRPV4, NSF, HCN3, ARHGEF28, DSP, HSPA4, F2RL1, TPH2, SCOC, NCS1, ETV4, CHODL, PTPRD, FEZ2, VIM, SYNM, PDE5A, DAGLA, TARDBP, ERBB2, VCAN,
FEZF1, MMD, ESR2, TGFB1, LINGO1, DAG1, TRIM2, SLC24A1, NDRG1, TRNAU1AP, ASIC3, DOCK7, VSX2, EWSR1, NTM, FSCN1, PTGDS, TRIM37, AKR1B1, TRPC1, APOE, EGR3, SLC1A7, MEGF8, UGT8,
COA8, LSAMP, KIF1B, LMX1A, LAMB2, KIF3A, PPP1R12A, TAMALIN, SDC3, WNT1, FUS, DLG4, CLDN11, FTL, SALL4, NPPA, DBN1, KCNB2, DNTT, CRMP1, GJA1, ABHD12, DBX2, FERD3L, PTF1A,
GNAT3, POU3F1, PRSS12, DST, YWHAQ, PAFAH1B1, UCN, KCNC4, OXTR, PTPN11, NFKBIZ, EPB41, SLC8A1, ASMT, PTPN12, PICK1, AVPR2, PPP1R1B, GJC2, VASP, PLEKHB1, CAMK2A, FTH1, MYCBP2, SH3TC2,
GDAP1, NMNAT3, RDX, LRRC3B, TRPC3, SPAG9, HEXA, ADRA2A, DMD, UBC, CALCRL, PLAT, MGLL, CAPN1, SCN1B, BRSK1, CST3, GHRH, EFNA3, PFN1, UNC13B, GRIN2D, SPRR1A, GRM8, OGT,
CLU, OCM, RIMS1, DRGX, RUFY3, RPS27A, PFN2, PHOX2A, PLXNA2, CDH7, BDKRB1, DRP2, CBS, SLC30A3, MSN, NAPEPLD, TSC2, BACE1, FXYD1, PLXNB2, AFP, PLAAT5, SPG21, EGFR, NKX2-1,
AGRP, UBB, RNASEH2A, OPRK1, IARS1, CDH19, PKN1, TIAM1, KIF21A, NTN4, ERBB4, NEU3, ADGRG2, GALR2, OTX2, TTR, SYN2, EN2, GOT2, KCNMA1, SOX2, NEUROD2, NOS3, LAP3, FGF12,
ST8SIA4, FAT2, KRT8, FOXG1, CBLN2, NTRK1, POU4F3, CIC, FZD1, GOT1, FEZ1, PPP1R9B, TNFRSF21, CD4, MDGA2, FBXO45, HEPHL1, SNCB, HTR1F, RHEB, EBF2, LHX1, CCL2, HNRNPR, DOCK1,
ALS2, CLDN7, PLXNC1, LIMK1, ADM, RETREG3, RORA, FOXD3, ATXN3, TRPC5, CEND1, PCDH11Y, CDH13, SLC12A6, CNTNAP2, PCNA, EDN1, S100P, SBF2, DVL1, TRPV3, MAPK8IP3, CASP6, PCDH11X, MC1R,
ADRA2C, GHRL, HTT, MYOG, NTNG2, RNASE10, ABHD6, GPR162, PRLH, LYZ, SYN3, CDH4, REEP1, GRM6, MRAP, PACSIN1, GJB6, VEGFA, FOLH1, CLDN1, MLANA, CAMKK2, PRKN, NOTUM, INPP5J,
SCGN, CHKA, NAT2, CCKBR, RTN2, AR, ITPR1, SIX3, LATS1, DNER, GRIN1, NOG, DLG1, STAT3, CTSD, ACAN, MDK, FEV, ETV5, NXN, CHRM2, LRP12, MFN2, DISC1, CA1,
KCNQ4, GAPDH, NDEL1, MDGA1, EDN3, ELAVL4, MMP9, NTRK2, CPLX1, ENPP2, NTSR1, IFT122, HOXB1, NUMB, BASP1, TNS1, RPIA, SNAP91, SPRED1, HPGDS, ROS1, CST8, TPM1, PTGS2, MGP,
PTPN3, WNT7A, GARS1, OCM2, SPTAN1, CRHR2, GALR1, TJP1, LHB, BAX, PROM1, PFN4, GRIP1, TRPM5, CNOT2, VEZF1, KIF2A, FAT3, HES5, ACRV1, ASPA, CDC42BPG, CBLN3, LGALS1, NECTIN1,
BHLHE22, CLEC10A, DYRK2, ELSPBP1, ITGAM, UNC13C, EIF2AK3, EDNRA, PLEK, CAMK2B, LHX9, ICAM5, LAMA2, ATP11A, MAPRE3, HCRTR1, PCLO, P2RX4, GPR55, CHL1, DYNC1H1, DOK6, RAP1B, FRY, SPG11,
TYRO3, HSPA8, PGF, PITX2, PDGFRA, PYGB, CTNS, PYGL, SPON1, ERMN, DGKD, CELF4, CLEC3A, PYGM, EN1, B2M, GDF7, MRO, MARCKS, MSLNL, STRN, SOX1, BMP6, KIF5C, AP2M1,
CRABP1, GLG1, ZIC1, IFNB1, SLC25A12, LGI1, PAX3, ESS2, NTNG1, SPON2, FMR1, CACNA1G, DLX2, KRT18, CLEC2B, RAP2B, PANX3, KLK8, YME1L1, KCNC3, SLC16A7, EGR1, ASRGL1, KCNAB1, ULK3,
A4GALT, DCAF8, LRP8, CAMK4, PITPNM2, DAGLB, ATCAY, GRIN2C, PDE1C, TTL, C8G, SRGAP1, POLL, MRRF, ATOH1, INPP4A, SLC75A1, MED12, PRIMA1, NENF, PITPNM1, LRRC25, BAG3, GKN1, DPF1,
GSE1, ASTN1, MOB4, STRN4, PRG2, ULK1, GKN2, SLC4A10, GNAQ, CALCB, DAB2IP, COQ7, ANAPC4, PDGFB, LBX1, ARC, ATXN1, LRP5, ICA1, TNFSF13B, UBE4A, AMH, PRKCSH, PAX2, MEIS1,
COLEC12, DEGS2, SDS, CNTN3, UBD, MEOX2, ACSM2A, CFAP410, GBX2, RAB40AL, SETD7, TNIP1, BTC, SNHG12, MAP1S, COX17, BTNL2, CDO1, STOML3, CUTA, BCAR1, KLK15, PAF1, LIF, DTNB,
SHKBP1, APLP1, PDE1A, VLDLR, ACP4, CCKAR, CLEC2A, CA10, MON1A, LCA10, GNS, CYLD, DMRTA1, CHGB, DNAH9, CCND2, DEK, PCCA, SLC2A1, NMT1, RNF31, PTGIR, CXCL8, FOSB, ATP2B4,
CPZ, GRPR, ENPEP, NNAT, EPB41L1, TARP, JAG1, BDKRB2, PEX2, FOXL2, ATXN7, KLHL2, SLC4A4, PLOD1, P2RY1, CRYGD, RB1, PLCB3, ITPR3, FADS1, CDC27, RBM10, CHRM4, CUL3, CRK,
SAA1, MAP3K5, JMJD6, CHD4, PTH2, SUCLG2, AHSG, ADO, DPP10, RAB5A, ESPN, KCNK10, CMKLR1
